Set: rheumatoid arthritis
Species: Homo sapiens
Database: Harmonizome dataset GWASdb SNP-Phenotype Associations
Description: An arthritis that is an autoimmune disease which attacks healthy cells and tissue located_in joint. (Human Disease Ontology, DOID_7148)
Link: http://jjwanglab.org/gwasdb/gwasdb2/gwasdb2/go_trait/HP:0001370
Set type: phenotype
Association: gene-phenotype associations by manual GWAS curation
Measurement: genetic association by data aggregation from genome-wide association and other genetic association studies

Genes (635):
TSBP1, BTNL2, HLA-DRA, HCG23, TAP2, PRRC2A, TNXB, CFB, LPP, HLA-DQA2, HLA-DQB2, AGER, HLA-DQB1, NOTCH4, PBX2, HSPA1L, MSH5, HLA-DQA1, LY6G5C, AIF1, PPT2, SLC44A4, LY6G6F, HLA-C, C2,
BLTP1, ATF6B, ATP6V1G2-DDX39B, WHR1, TRIM10, TRIM26, EGFL8, TRIM40, BAG6, HLA-DOB, APOM, HLA-DPA1, RNF5, MICA, EHMT2, GPSM3, SKIC2, ATXN2, NFKBIE, C6orf47, PPP1R11, CCR6, TRIM15, HLA-B, ARID5B,
ATAT1, HCG18, HLA-DPB1, TRIM31, ETS1, AGPAT1, PRRT1, LOC100294145, TAGAP, VARS1, PSORS1C1, HLA-DOA, MUCL3, BRD2, HCG26, TRAF1, POLR1HASP, LY6G6C, MUC22, NELFE, VARS2, PUS10, VPS52, PSMB8, ANXA3,
GPANK1, TRIM39, UQCC2, IP6K3, REL, PTPN2, CCHCR1, ANKRD55, IL2RA, HLA-DMB, SH2B3, CD247, ATP6V1G2, TNPO3, RSBN1, DHX16, YDJC, BACH2, STAT4, NFKBIL1, BCL2L15, PSMB9, SPRED2, PDE2A, SYNGAP1,
MMEL1, CCSER2, ZMIZ1, MCCD1, CSNK2B, DDX39B, CLIC1, VWA7, ZBTB22, ITPR3, COL11A2, SNHG32, ICOSLG, CD40, HSD17B8, LST1, AIRE, RTKN2, PTPN22, ICOS, PHTF1, CASTOR1, PLEK, ARHGAP31, ATP8A1,
CTLA4, UBASH3A, HCG27, KIF5A, WDFY4, LOC100287329, UBE2L3, OCA2, C5, PADI4, SEC24B, CCL27, TNF, MBP, MAP3K4, MACIR, PSMA4, FAM107A, SPSB1, ELMO1, ZKSCAN4, CNTFR, CDSN, DOK6, NKAPL,
CD84, MCTP1, ZSCAN26, PPP1R10, RNF39, GALNT18, PPM1H, RIT2, MICB, OR12D3, RAB14, TNFAIP3, GNL1, CEP89, SLC7A1, ENOX1, MDGA2, CLSTN2, GABBR1, C6orf15, DDX6, SLC6A11, ZNF175, PGBD1, MAGI3,
DAXX, IRF5, CTIF, LOC401324, ASB15, PRKCH, PHACTR3, PDS5A, MDC1, PSORS1C3, RPS18, TSPAN5, ZNF302, MOB3B, TAPBP, PAPOLA, N4BP1, PLEKHA1, ETFA, TCF19, ISG20, LOC100130458, IFI16, NRM, MYO18B,
RCHY1, DKK3, NTN1, PCM1, CEP128, ZNF165, CNTN4, IL6R, GRIN2A, PRICKLE1, UBN2, IL11RA, NRG3, CTNNA3, ARHGEF3, PON1, GCH1, CD28, ZKSCAN8P1, TRPS1, PRKN, LOC643770, DCLRE1C, CNTNAP4, LEMD2,
PTPRD, UHRF2, HPCAL1, CEP43, RNASET2, MLN, UNC5C, CFL1, CACNG4, SLCO1C1, CERS6, CDK6, PRKCB, DNAI1, ACER1, SPTLC3, ADGRB3, MRPS31, SCN7A, BLK, ZBTB38, ENHO, OR2W1, RBFOX2, BAX,
PAPOLG, PEAK1, DSCAM, HLCS, TRHDE, ALPL, TUT7, PRKCE, SLC71A2, GSN, PPP1R18, TNR, PPP2R3C, LOC100505938, EMILIN2, ARL15, HSPA14, PARD3B, CDNF, ERBB4, SPHKAP, EIF4E3, HLA-F-AS1, TGFBR3, LOC285819,
MMP16, ADAMTS1, C9orf152, RASSF8, ANAPC4, SHKBP1, EMSY, FOXO1, PADI2, YTHDC2, FAM135B, TMEM135, DEPDC5, NPAT, ATP10D, DNAH8, TRPC1, POU5F1, KAZN, ZNF438, FHIT, PDC, MUS81, CALCR, PALM2AKAP2,
INF2, PCDH9, PSMB2, AMFR, ELF5, LY6G6D, ELOVL6, NELL1, CDC42BPB, MARCHF8, COL28A1, CNTN5, TATDN3, NPAS2, MAGI2, EFNA5, MAP2K6, RIN3, SLC39A11, ANKRD12, GPR137B, KCNJ6, EPAS1, VIT, FIBP,
CELF2, LRP11, WDR7, NACC1, TGFB2, PLCB1, DLG2, LAMA3, SOX5, LOC729506, SGCD, CSN1S2AP, WDR62, ST6GAL1, TCF12, TBC1D8, MUC21, CHGB, REST, KIF26B, KLHL3, SHISA9, HLA-DMA, CLEC2D, DGKB,
PID1, DLGAP1, MACF1, BDKRB2, ZFP57, THYN1, TPTEP1, ETV7, PVT1, IL23R, ACMSD, ADRA1B, ANO2, TCF4, ARID1B, SLCO1B7, RWDD4, PANK4, PPHLN1, VSTM4, ABR, MOG, NLGN1, ZNF460, SWAP70,
ABCB1, GRAMD4, PTPRC, SH3BP2, KCNS3, NHSL1, ZSCAN23, CDH23, KCNH5, ABCA13, CLEC4A, PRKG1, SLAMF6, CETP, CYFIP1, ANXA6, PTCD3, ALOX5, SEMA6D, CSMD1, PRMT1, ATP9A, TLK1, NOX3, ADGRE4P,
GRM7, CARM1, PDE1B, PLPPR5, FARP1, LRP1B, TMEM232, AP3D1, PCSK2, KCMF1, CCDC170, STPG2, MCC, CTNNA2, FOXP1, RAC1, LIMCH1, MACROD2, LOC100288974, CARD8, FER, RCOR1, PXT1, XYLT1, LOC100505718,
EXPH5, CELF6, PAIP2B, TSNARE1, SAMD12, SPTBN1, BOLA3-DT, KCNT2, GFRA1, GSDMB, LMNTD1, ZFAND4, JAKMIP1, NPAS3, MBL2, GTF3C3, IL2RB, TPH2, SIGLEC6, LINGO2, LHFPL6, PPT1, FNDC1, ZNF516, LOC285889,
GALNTL6, OLFM4, ABTB3, CACHD1, TIMMDC1, REEP3, CACNA2D3, EYA4, LARGE1, ARHGAP8, PLA2G4E, C8orf34, SGF29, CAMK1D, PCID2, UPF2, BRI3BP, WARS2, LINC00578, ERC2, LINC01121, IL20RA, OR51A7, SMCO4, SEMA5A,
DAB1, JMJD1C, AUTS2, GOSR1, CDKAL1, TNFRSF1B, COL14A1, FABP6, NTRK2, CHN2, EFCAB11, CDK14, METAP1D, PROX1-AS1, GLRA3, ARHGAP44, ASIC5, EXT1, TACC2, PDGFD, SCHIP1, PLD5, NRBF2, CYP4F8, TRIOBP,
ROBO2, FGF1, CCDC148, CNTN6, ADGRL2, MCUB, ELK3, ITK, PKM, CNBD1, CRMP1, SLC2A9, PTBP3, HIVEP3, RAE1, MEG8, FCRLA, GPR37L1, IQCJ, IQCJ-SCHIP1, WWOX, TPST2, SYT6, LOC730102, ASB13,
PHLDB2, MCF2L2, ALKBH8, ANK2, GRM8, SLC24A4, NOL10, ZNRF3, SH3YL1, GOLIM4, TMEM176A, REC114, PDSS2, LRRC69, NUP93, TEC, PDZD2, SLC6A1, GPR176, AKNA, TVP23C, KLHL28, ROR2, TLCD3A, OBSCN,
CHFR, LOC283299, MYO9A, FAM167A, ENPP6, MAMDC2, TNN, NOS1AP, ENPP2, FMN2, LMX1A, PARP6, NFIA, CSF1R, CUL5, N4BP2, RBFOX1, ADAM19, AGBL1, CDH13, KCNA2, GIGYF2, CLDN10, OR51B6, BPGM,
SMC5, RRAGD, PLCXD2, ABHD10, ARHGAP25, SLC26A7, PDE1C, VTCN1, LAMA1, NGF, EDAR, CHRND, FRA10AC1, SCML4, MYH13, ANTXR2, LAMB4, HM13, DMRTB1, RNLS, THADA, CLASP2, MKRN2, PEBP4, ADAD1,
SLC9A9, TTC28, DPP10, MGLL, RAF1, ATP6V1B1, LOC285423, DPY19L1P1, RPS6KB1, COL1A2, BCAT1, JDP2, ZNF160, TSPAN9, NCK2, RAP1GAP2, ATG5, PMP22, ADGRL4, ALDH1L1, PTPRS, ZNF365, IGSF5, ALDH18A1, AHI1,
EPHA5, SLX4IP, TMEM178A, GAD2, COG6, LTF, AMBRA1, ADGRV1, VPS13B, LRRFIP1
